microRNA set: Retinal neovascularization
Species: Homo sapiens
Database: miEAA, MNDR precursor

microRNAs (415):
hsa-mir-190b hsa-mir-582 hsa-mir-185 hsa-mir-500b hsa-mir-577 hsa-mir-659 hsa-mir-3163 hsa-mir-330 hsa-mir-1273c hsa-mir-376c hsa-mir-92b hsa-mir-1827 hsa-mir-628 hsa-mir-3196 hsa-mir-605 hsa-mir-1909 hsa-mir-608 hsa-mir-1305 hsa-mir-564 hsa-mir-520d hsa-mir-922 hsa-mir-193b hsa-mir-1469 hsa-mir-196b hsa-mir-302f
hsa-mir-96 hsa-mir-195 hsa-mir-23b hsa-mir-1260a hsa-mir-612 hsa-mir-340 hsa-mir-141 hsa-mir-145 hsa-mir-411 hsa-mir-627 hsa-mir-590 hsa-mir-1275 hsa-mir-300 hsa-mir-518b hsa-mir-184 hsa-mir-662 hsa-mir-517c hsa-mir-497 hsa-mir-592 hsa-mir-1915 hsa-mir-1249 hsa-mir-501 hsa-mir-190a hsa-mir-421 hsa-mir-769
hsa-let-7d hsa-mir-23a hsa-mir-198 hsa-mir-136 hsa-mir-323a hsa-mir-935 hsa-mir-519c hsa-mir-379 hsa-mir-544b hsa-mir-378c hsa-mir-616 hsa-mir-1245a hsa-mir-1181 hsa-mir-600 hsa-mir-106a hsa-mir-874 hsa-mir-147a hsa-mir-629 hsa-mir-569 hsa-mir-596 hsa-mir-652 hsa-mir-663b hsa-mir-548b hsa-mir-15b hsa-mir-1202
hsa-mir-661 hsa-mir-493 hsa-mir-31 hsa-mir-668 hsa-mir-520h hsa-mir-655 hsa-mir-367 hsa-mir-491 hsa-mir-520g hsa-mir-671 hsa-mir-4306 hsa-mir-615 hsa-mir-10a hsa-mir-301a hsa-mir-374b hsa-mir-384 hsa-mir-20b hsa-mir-409 hsa-mir-1293 hsa-mir-187 hsa-mir-532 hsa-let-7b hsa-mir-205 hsa-mir-29c hsa-mir-2355
hsa-mir-1228 hsa-mir-510 hsa-mir-873 hsa-mir-449c hsa-mir-760 hsa-mir-570 hsa-mir-614 hsa-mir-519d hsa-mir-574 hsa-mir-324 hsa-mir-767 hsa-mir-214 hsa-mir-432 hsa-mir-3940 hsa-mir-192 hsa-mir-181d hsa-mir-527 hsa-mir-193a hsa-mir-383 hsa-mir-361 hsa-mir-1207 hsa-mir-449a hsa-mir-513b hsa-mir-146a hsa-mir-155
hsa-mir-610 hsa-mir-202 hsa-mir-107 hsa-mir-1296 hsa-let-7c hsa-mir-27b hsa-mir-499a hsa-mir-126 hsa-mir-642b hsa-mir-622 hsa-mir-221 hsa-mir-30d hsa-mir-1290 hsa-mir-1245b hsa-mir-320a hsa-mir-518e hsa-mir-378f hsa-mir-378e hsa-mir-362 hsa-mir-326 hsa-mir-378h hsa-mir-487a hsa-mir-1287 hsa-mir-646 hsa-mir-492
hsa-mir-363 hsa-mir-216a hsa-mir-18a hsa-mir-657 hsa-mir-511 hsa-mir-200b hsa-mir-433 hsa-mir-3186 hsa-mir-658 hsa-mir-34b hsa-mir-603 hsa-mir-372 hsa-mir-302e hsa-mir-513c hsa-mir-744 hsa-mir-30e hsa-mir-98 hsa-mir-642a hsa-mir-376b hsa-mir-1303 hsa-mir-591 hsa-mir-1180 hsa-mir-1286 hsa-mir-21 hsa-mir-431
hsa-mir-483 hsa-mir-1236 hsa-mir-186 hsa-mir-1322 hsa-mir-217 hsa-mir-1183 hsa-mir-508 hsa-mir-375 hsa-mir-552 hsa-mir-301b hsa-mir-1234 hsa-mir-325 hsa-mir-425 hsa-mir-637 hsa-mir-371a hsa-mir-410 hsa-mir-490 hsa-mir-489 hsa-mir-640 hsa-mir-134 hsa-mir-571 hsa-mir-378a hsa-mir-660 hsa-mir-147b hsa-mir-208a
hsa-mir-2861 hsa-mir-621 hsa-mir-204 hsa-let-7i hsa-mir-15a hsa-mir-633 hsa-mir-148a hsa-mir-455 hsa-mir-611 hsa-mir-1227 hsa-mir-539 hsa-mir-525 hsa-mir-520e hsa-mir-647 hsa-mir-505 hsa-mir-28 hsa-mir-632 hsa-mir-154 hsa-let-7e hsa-mir-519e hsa-mir-636 hsa-mir-942 hsa-mir-152 hsa-mir-519b hsa-mir-342
hsa-mir-331 hsa-mir-127 hsa-mir-544a hsa-mir-1323 hsa-mir-4257 hsa-mir-337 hsa-mir-323b hsa-mir-191 hsa-mir-507 hsa-mir-498 hsa-mir-641 hsa-mir-378g hsa-mir-212 hsa-mir-542 hsa-mir-199b hsa-mir-520a hsa-mir-524 hsa-mir-151a hsa-mir-298 hsa-mir-320e hsa-mir-130b hsa-mir-297 hsa-let-7g hsa-mir-429 hsa-mir-30b
hsa-mir-944 hsa-mir-10b hsa-mir-346 hsa-mir-95 hsa-mir-3148 hsa-mir-584 hsa-mir-619 hsa-mir-708 hsa-mir-17 hsa-mir-144 hsa-mir-377 hsa-mir-20a hsa-mir-520f hsa-mir-617 hsa-mir-215 hsa-mir-1247 hsa-mir-495 hsa-mir-933 hsa-mir-30a hsa-mir-19a hsa-mir-22 hsa-mir-130a hsa-mir-520c hsa-mir-373 hsa-mir-451b
hsa-mir-32 hsa-mir-99b hsa-mir-625 hsa-mir-601 hsa-mir-567 hsa-mir-1246 hsa-mir-595 hsa-mir-718 hsa-mir-378b hsa-mir-602 hsa-mir-208b hsa-mir-143 hsa-mir-106b hsa-mir-378i hsa-mir-1299 hsa-mir-572 hsa-mir-423 hsa-mir-224 hsa-mir-635 hsa-mir-328 hsa-mir-561 hsa-mir-575 hsa-mir-200a hsa-mir-518f hsa-mir-500a
hsa-mir-488 hsa-mir-449b hsa-mir-223 hsa-mir-302d hsa-mir-485 hsa-mir-599 hsa-mir-210 hsa-mir-34c hsa-mir-517a hsa-mir-222 hsa-mir-148b hsa-mir-27a hsa-mir-139 hsa-mir-183 hsa-mir-451a hsa-mir-1224 hsa-mir-1229 hsa-mir-583 hsa-mir-100 hsa-mir-335 hsa-mir-149 hsa-mir-551a hsa-mir-526b hsa-mir-1297 hsa-mir-33a
hsa-mir-338 hsa-mir-200c hsa-mir-365a hsa-mir-2110 hsa-mir-557 hsa-mir-302c hsa-mir-197 hsa-mir-339 hsa-mir-885 hsa-mir-1258 hsa-mir-299 hsa-mir-211 hsa-mir-522 hsa-mir-302a hsa-mir-345 hsa-mir-142 hsa-mir-765 hsa-mir-593 hsa-mir-663a hsa-mir-140 hsa-mir-518c hsa-mir-1179 hsa-mir-365b hsa-mir-624 hsa-mir-125a
hsa-mir-548c hsa-mir-450b hsa-mir-424 hsa-mir-369 hsa-mir-938 hsa-mir-182 hsa-mir-648 hsa-mir-654 hsa-mir-487b hsa-mir-216b hsa-mir-1471 hsa-mir-146b hsa-mir-381 hsa-mir-523 hsa-mir-1231 hsa-mir-135b hsa-mir-137 hsa-mir-93 hsa-mir-296 hsa-mir-302b hsa-mir-589 hsa-mir-34a hsa-mir-638 hsa-mir-499b hsa-mir-206
hsa-mir-503 hsa-mir-504 hsa-mir-374a hsa-mir-484 hsa-mir-502 hsa-mir-29a hsa-mir-766 hsa-mir-1271 hsa-mir-1301 hsa-mir-33b hsa-mir-711 hsa-mir-370 hsa-mir-18b hsa-mir-650 hsa-mir-1266 hsa-mir-758 hsa-mir-25 hsa-mir-630 hsa-mir-181c hsa-mir-454 hsa-mir-545 hsa-mir-494 hsa-mir-3151 hsa-mir-122 hsa-mir-675
hsa-mir-520b hsa-mir-382 hsa-mir-1256 hsa-mir-26b hsa-mir-448 hsa-mir-598 hsa-mir-506 hsa-mir-151b hsa-mir-452 hsa-mir-99a hsa-mir-150 hsa-mir-132 hsa-mir-188 hsa-mir-133b hsa-mir-422a
